filopodium assembly
Drosophila melanogaster, Gene Ontology annotations

The assembly of a filopodium, a thin, stiff protrusion extended by the leading edge of a motile cell such as a crawling fibroblast or amoeba, or an axonal growth cone.

Identifier: GO:0046847
Parent terms: is a plasma membrane bounded cell projection assembly
Aspect: biological process
Evidence codes: IGI genetic interaction; IMP mutant phenotype

Genes annotated directly (10):
- Myo10A (Myosin 10A): involved in, IMP PMID:18045836
- unc-104 (uncoordinated-104): involved in, IMP PMID:16415365
- sn (singed): involved in, IMP PMID:22564415
- ck (crinkled): involved in, IGI with M7BP PMID:33495456
- btl (breathless): involved in, IMP PMID:12015974
- ena (enabled): involved in, IMP PMID:27505416
- mim (missing-in-metastasis): involved in, IMP PMID:20385776
- M7BP (Myosin-7a binding protein): involved in, IGI with ck PMID:33495456
- IRSp53 (Insulin receptor substrate 53 kDa): involved in, IMP PMID:27505416
- bnl (branchless): involved in, IMP PMID:12015974
